Gene set: saa1
Organism: Homo sapiens
Source: Harmonizome dataset GeneRIF Biological Term Annotations
Set type: biological term
Association: gene-biological term associations from literature-supported statements describing functions of genes
Measurement: association by literature curation
serum amyloid A1. This gene encodes a member of the serum amyloid A family of apolipoproteins. The encoded protein is a major acute phase protein that is highly expressed in response to inflammation and tissue injury. This protein also plays an important role in HDL metabolism and cholesterol homeostasis. High levels of this protein are associated with chronic inflammatory diseases including atherosclerosis, rheumatoid arthritis, Alzheimer's disease and Crohn's disease. This protein may also be a potential biomarker for certain tumors. Alternate splicing results in multiple transcript variants that encode the same protein. A pseudogene of this gene is found on chromosome 11.[provided by RefSeq, Jun 2012] (NCBI Entrez Gene Database, 6288)

Genes (9):
IL1B, ATF5, SAA4, STAT3, SAA2, CEBPA, CEBPB, SAA1, TNF
